# Charcot-Marie-Tooth disease type 4B1

Organism: Homo sapiens
Source: Orphanet rare diseases and associated genes

A form of Charcot-Marie-Tooth disease type 4 characterized by an early childhood-onset of severe, demyelinating sensorimotor neuropathy, various degrees of complex myelin outfoldings seen on peripheral nerve biopsy, very slow, and often undetectable, nerve conduction velocities, and the typical CMT phenotype (i.e. distal muscle weakness and atrophy, sensory loss, absence of deep tendon reflexes, and frequent pes cavus). Other reported features include facial weakness, vocal cord paresis, respiratory difficulties, and skeletal deformities (e.g. chest deformities, claw hands, pes equinovarus).

Associated genes (1):
- MTMR2 (myotubularin related protein 2): disease-causing germline mutation(s), PMID:20301641

Identifier: ORPHA:99955
Parent terms: is a Charcot-Marie-Tooth disease type 4
